Organism: Xenopus laevis
Source: Alliance of Genome Resources disease annotations
Evidence codes: IEA electronic annotation

Associated genes (2):
- crtap.L (cartilage associated protein L homeolog): implicated via orthology, IEA based on CRTAP (Hsa)
- crtap.S (cartilage associated protein S homeolog): implicated via orthology, IEA based on CRTAP (Hsa)

Disease: osteogenesis imperfecta type 7
An osteogenesis imperfecta that has material basis in mutation in the CRTAP gene on chromosome 3p22.
Identifier: DOID:0110337
Synonyms: OI2B; OI7; OI, Type VII; Osteogenesis imperfecta, perinatal lethal, autosomal recessive; osteogenesis imperfecta, type 2B; osteogenesis imperfecta, type IIB
Parent terms: is a autosomal recessive disease; is a osteogenesis imperfecta
